Organism: Homo sapiens
Source: miEAA, NPInter precursor

microRNAs (1):
- hsa-mir-99a

microRNA set: SPIRE1
